Transcription factor: TOS8 (Tos8p)
Species: Saccharomyces cerevisiae
Database: TFLink, small- and large-scale evidence

Targets (414):
MSA2, CUP9, MRP20, CDC60, VPS65, COG5, PLM2, VTS1, RAS1, TYW1, SIW14, PEP5, TAH1, UGA2, CPR3, SGT1, MOB1, FLO11, PAU20, HXT11, YRF1-1, MTR4, STL1, KAR2, GEX2,
SPS100, THI5, PNS1, LOA1, CWP1, TAZ1, GSF2, SRV2, FIR1, BCK1, UTH1, RPS6A, COS3, HAP5, PDR5, TIR1, NIS1, HXT5, SFT2, CKA2, RPS1B, STE7, RKM1, HRK1, COS8,
COS1, IRC8, THI7, BDH2, AAD4, INO4, FIT3, ATO2, GDI1, ARN2, ECM1, GRE3, PTK2, YRF1-6, HXT1, BIR1, YME1, SKM1, TIF34, DCI1, PMA2, POP7, TRS130, MSK1, GAT2,
GCN20, COX5A, POL32, ARC40, XBP1, COS10, PAU4, JEN1, TGL2, SLM4, SMB1, PHM7, CDC4, GEX1, ZPS1, RIM101, CLN3, PBN1, SPG1, CUR1, JIP4, RIM8, GRE2, CYC7, DAN1,
ACC1, TPO2, HCA4, HMS1, NET1, SGA1, HO, UGA1, MIC19, BEM3, RPS30A, FEX2, PAU10, OXR1, TPM2, CIN4, PAU13, RTS3, MSB4, MFA2, NQM1, ASN1, MPS1, CPA1, RPL33B,
RIM11, MOT2, EMC2, PWP2, SND1, VEL1, COX5B, REC102, AGP1, THI12, SLD7, SDL1, VCX1, XDJ1, FOL3, GRE1, LAS17, TY1B-A, FLO10, PCI8, TSR4, AAC3, ELO3, SRB5, HXT7,
LEM3, CRP1, FBA1, HTD2, TOS8, PEX32, ESC1, MPH2, SLZ1, GCV1, NMD5, IPI1, FMP16, COQ11, GVP36, IZH4, TIP20, INP51, NRG1, NNF1, KSS1, MRF1, SRB2, SPC110, WWM1,
BNI4, ARE2, PCS60, OPY1, GET3, NPP1, SNF4, SMM1, RIM21, RPL24B, CLN1, APA1, GPP1, CUE5, GRX3, TIS11, AGA2, DSK2, MTL1, PRP22, GSY1, FMP45, PAU22, WHI2, PFK26,
ORM1, HPF1, YRB2, VMA22, RPL37B, DHH1, FCP1, LRE1, GLN1, KXD1, YRO2, VPS34, UTR5, ASG7, DDI1, OM14, GZF3, URA3, DSE2, FAB1, UTR2, CRC1, BUD9, SPS4, FDH1,
BRX1, MRPL49, STE2, UGA4, RPI1, MSC6, AIM9, MSC7, PCL1, AIM4, RMD1, OSH6, LOT6, PHO89, RPL22B, DBP6, PEX21, ECM33, SVP26, TOS4, ANS1, OLE1, ADY2, CHO1, YPT35,
RPB7, BET5, SFK1, NOC4, NOP2, RPN10, HEM14, ILV2, YIH1, ACB1, CYB5, YFH7, BAT2, FKS1, AQR1, PRM5, RTA1, MET2, STO1, CBF1, GPX2, PRM1, NDE1, ICL2, RPS10B,
AQY1, WTM2, GCD10, GAL4, YJR084W, PHO23, UPC2, GAL83, SOR1, HMRA1, SFG1, AGE2, STP4, MLF3, PHO5, SSF1, AIM46, USO1, NIT2, RRP5, RAV1, FRE5, RCK1, SIN3, MNT3,
HXT10, THP1, SPS22, CTT1, FUS1, HAM1, PSF3, POA1, MFA1, CNE1, SDH1, MNS1, TGS1, VTC4, ASF1, BAR1, CLB6, REC104, FRE2, PCL2, HAL1, ARG4, SWI1, SPT2, CTS1,
DLD1, CLB1, ATG31, GDS1, DIG1, TKL1, GIT1, RPS20, ISU1, SIP18, MLH2, MBR1, ATG13, TOA2, THO2, ALP1, PRS5, HBT1, EMC4, UBC11, MSB3, HXT9, PFK27, PAU19, PAU6,
SUB2, SHH3, TIR4, YRF1-7, EFM1, DCV1, PEX11, PRE9, YPK2, HXT14, ECL1, CAM1, VMA21, SMA2, CHZ1, SUT1, PAR32, CCE1, SPT10, PET191, HER1, WSC4, CUE2, SCP1, MKC7,
CCT8, TPO1, BEM4, RTG3, SPC19, NCE102, MSS2, VMA13, DAN4, FRE3, RPB11, GAL7, KRE6, ARN1, BSC1, AIM44, PST1, SPT16, PKP1, TIP1, YPT31, UBC6, AIM17, PRY3, SEC39,
TPM1, ANB1, HXT2, ALG13, VPS4, CSC1, RNR2, ISU2, SCT1, ALT1, MSS1, NCP1, VHC1, KNH1
